# MP_INCREASED_TOTAL_FAT_PAD_WEIGHT

Organism: Mus musculus
Source: MSigDB 2026.2.Mm, Mammalian Phenotype Ontology

greater than average weight of the fat pads

Members (13):
Prox1, Sat1, Oca2, Lpl, Rdh1, Alox5, Fshr, Npy2r, Bmal1, Ccl2, Il18, Sln, Mecp2

Exact source: MP:0008908
